Curated Gene Ontology annotations of one organism
Evidence codes: IDA direct assay; IEP expression pattern; IMP mutant phenotype; ISS sequence or structural similarity

cytoplasm (cellular component, GO:0005737)
- ASPCADRAFT_208051 (Glucose oxidase): located in, ISS

extracellular region (cellular component, GO:0005576)
- ASPCADRAFT_208051: located in, ISS

catalytic activity (molecular function, GO:0003824)
- otaD (Flavin-dependent halogenase otaD): enables, IDA (part of ochratoxin A biosynthetic process; has output ochratoxin A) PMID:24699234

flavin-dependent halogenase activity (molecular function, GO:0140907)
- otaD: enables, IDA PMID:30054361

non-ribosomal peptide synthetase activity (molecular function, GO:1904091)
- otaB (Nonribosomal peptide synthetase otaB): enables, IMP (part of ochratoxin A biosynthetic process; has input L-phenylalanine) PMID:24699234

oxidoreductase activity (molecular function, GO:0016491)
- otaC (Cytochrome P450 monooxygenase otaC): enables, IMP (part of ochratoxin A biosynthetic process) PMID:24699234

polyketide synthase activity (molecular function, GO:0016218)
- otaA (Highly reducing polyketide synthase otaA): enables, IMP (part of ochratoxin A biosynthetic process; has input acetyl-CoA; has input malonyl-CoA) PMID:24699234

ochratoxin A biosynthetic process (biological process, GO:1900818)
- otaB: involved in, IMP PMID:24699234; acts upstream of or within, IMP PMID:30054361
- otaC: involved in, IMP PMID:24699234; acts upstream of or within, IMP PMID:30054361
- otaA: acts upstream of or within, IMP PMID:24699234
- ASPCADRAFT_209537 (Probable cyclase otaY): acts upstream of or within, IEP PMID:33391201
- otaD: involved in, IDA PMID:24699234; acts upstream of or within, IDA PMID:30054361
- otaR1 (Transcription factor otaR1): acts upstream of or within, IMP PMID:33540740

Organism: Aspergillus carbonarius ITEM 5010
